Organism: Canis lupus familiaris
Source: Gene Ontology annotations
Aspect: biological process
Evidence codes: IEA electronic annotation

Genes annotated directly (3):
- MPHOSPH8 (M-phase phosphoprotein 8): involved in, IEA
- ZNF512 (zinc finger protein 512): involved in, IEA
- TASOR (transcription activation suppressor): involved in, IEA

Further genes annotated to more specific terms (35):
BEND3, MBD3, CENPV, TDRD5, PIWIL2, FKBP6, HAT1, ATRX, HELLS, SIRT1, MBD1, SETDB1, SMYD5, TDRD9, DNMT3L, DOT1L, PPM1D, TRIM28, EHMT2, SUV39H2, MBD2, DNMT3A, SUZ12, TNRC18, TDRD1,
SPOCD1, DAXX, C19orf84, SIRT6, HDAC1, RIF1, SUV39H1, EZH2, DNMT1, MBD3L1

GO term: constitutive heterochromatin formation
The compaction of chromatin into heterochromatin, a conformation that is refractory to transcription and in that involves the methylation of histone H3K9. Constitutive heterochromatin cannot be converted back to euchromatin, the transcriptionally-active conformation.
Identifier: GO:0140719
Synonyms: constitutive heterochromatin assembly
Parent terms: is a heterochromatin formation
Child terms with annotated genes: DNA methylation-dependent constitutive heterochromatin formation (22); pericentric heterochromatin formation (5); subtelomeric heterochromatin formation (8); transposable element silencing by heterochromatin formation (14)
